Disease: advanced sleep phase syndrome 1
Species: Rattus norvegicus
Database: Alliance of Genome Resources disease annotations
Description: An advanced sleep phase syndrome that has material basis in heterozygous mutation in the PER2 gene on chromosome 2q37.
Identifier: DOID:0110011
Synonyms: familial advanced sleep phase syndrome 1; FASPS1; PER2-RELATED CONDITION
Parent terms: is a advanced sleep phase syndrome
Evidence codes: IEA electronic annotation

Associated genes (1):
- Per2 (period circadian regulator 2): implicated via orthology, IEA based on PER2 (Hsa), Per2 (Mmu)
